Organism: Homo sapiens
Source: ChEA3 tissue library, all tissues
Content: genes co-expressed with the factor in samples of this tissue

Co-expressed genes (300):
FOXD1, PXDN, FOXC2, BDNF, CKAP4, EHD2, LOXL2, TRPA1, CAVIN1, COL6A3, EFEMP2, FOXF1, SYDE1, PCDHGB5, CREB3L1, GAS6, CD248, VASN, CHRM2, FN1, ACTN1, KIRREL1, CCND1, ZNF469, TMEM158,
COL6A1, SCARF2, TPM4, EXT1, ITGB1, MYOF, CHPF2, MRGPRF, WNT5B, LOXL1, LGALS1, FKBP10, CRIM1, NIBAN2, PLAU, NT5E, COL1A1, DKK3, PLAT, EMILIN1, PARVA, F2R, MYL9, JCAD, PDGFRB,
TIMP2, LAMC1, BDKRB2, MXRA8, VEGFC, TRNP1, GALNT5, CAPN2, LPAR1, COL6A2, TRAM2, NID2, BCAR1, SERPINH1, FSTL1, COL12A1, SHC1, CALU, SEC61A1, GPC1, TNFRSF12A, TPM2, PAMR1, TOR4A, MARVELD1,
TGFB1I1, LTBP1, PALM2AKAP2, LINC03040, PDE5A, MYO1C, FGF5, CSPG4, TAGLN, CD151, MYH9, FRMD6, KANK2, AFAP1, ADAM9, MYLK, HIGD2B, LMNA, PLOD1, IRS1, ARSJ, RCN3, MRC2, DDR2, GREM1,
LOX, SH3BP4, QSOX1, LASP1, ADGRA2, ASPH, RAB11FIP5, CALD1, FOXS1, VCL, FOSL1, CCN1, GALNT2, SMAD3, TRHDE, BDKRB1, MICAL2, FBN1, HDLBP, STC2, TUBB6, MFGE8, COLEC10, P3H3, OSMR,
TNFRSF10D, EPHA2, ITGA3, TRPC6, FLNA, IGFBP6, RRAS, WDR1, HIGD1B, INF2, AC090094.1, ARHGEF17, POFUT2, TBX2, LTBP2, UACA, MMP2, ITGA1, IGFBP4, CCDC3, IGFBP7, MMP14, PDLIM7, CLMP, PVR,
SMTN, LMO7, DLC1, GALNT10, RAI14, SDF4, ACTN4, CCN2, SLC12A4, PCOLCE, RHOC, TEAD1, FOXF2, CAV1, COL5A1, MARCHF4, ARHGAP23, SCARA3, SEC24D, EVC, LAMB1, IL11, CLIC4, LRRC59, RP11-779O18.2,
HEG1, COL4A2, CHPF, SPARC, PCDH18, RHBDF1, GPR176, ITGB5, TMTC1, SEMA5A, SPOCD1, NDST1, TRIO, ADAMTS1, RIN1, ZYX, THSD4, RRBP1, PXN, THBS1, SLC16A3, SEPTIN11, CYTH3, SH3RF3, PSKH2,
BMP1, ATP2B4, TGM2, PHLDA3, CTHRC1, ZC3H7B, LRRC17, THY1, DRAP1, CDC42EP1, PRRX2, COL7A1, IFNWP19, GNG12, PDCD1LG2, HEYL, DAPK3, IGFBP5, ECM1, TMX2-CTNND1, ECE1, TWSG1, ABLIM3, SLFN12, SH3PXD2A,
SURF4, SHB, AMOTL2, PLXDC1, TSPAN4, CRTAP, GPX8, CDH11, COPZ2, LAMB2, SCAF1, SLC39A7, MGAT4B, RECK, COL13A1, CSRP1, PXDC1, AKT1S1, COL5A2, ERGIC1, SLC39A13, LAYN, CCDC80, ZDHHC5, FAM114A1,
MXRA7, SPATS2L, TFE3, MPRIP, ADAMTS2, B3GNT9, KDELR2, FZD2, P3H2, AHRR, ANKRD52, PTPN14, TRIOBP, ITGA2, BCAR3, TMEM184B, COL16A1, VIM, EVA1B, SERPINE1, CDC42BPB, LATS2, CCDC9B, LRP1, PLOD3,
PLIN3, KDELR3, ELFN2, MVP, TBC1D2, P4HB, TLN1, PKM, ABL1, NR2F2, PLXNB2, FHL2, SNAI2, FBLIM1, STARD13, LRP10, PTPRK, SLC4A2, EPAS1, F3, PIEZO1, TCF21, TAX1BP3, LIF, PHLDA2

Transcription factor: FOXL1 (forkhead box L1)
